RNA polymerase II transcription termination pathway
Homo sapiens, Rat Genome Database Pathway Ontology annotations

Termination of transcription is important for partitioning the genome and maintaining adequate expression of neighboring genes.

Identifier: PW:0001332
Parent terms: part of RNA polymerase II transcription pathway
Evidence codes: TAS traceable author statement

Genes annotated directly (18):
- CLP1 (cleavage factor polyribonucleotide kinase subunit 1): TAS PMID:21957020; TAS PMID:24243805
- CPSF1 (cleavage and polyadenylation specific factor 1): TAS PMID:21957020; TAS PMID:24243805
- CPSF2 (cleavage and polyadenylation specific factor 2): TAS PMID:21957020; TAS PMID:24243805
- CPSF3 (cleavage and polyadenylation specific factor 3): TAS PMID:21957020; TAS PMID:24243805
- CPSF4 (cleavage and polyadenylation specific factor 4): TAS PMID:21957020; TAS PMID:24243805
- CPSF6 (cleavage and polyadenylation specific factor 6): TAS PMID:21957020; TAS PMID:24243805
- CPSF7 (cleavage and polyadenylation specific factor 7): TAS PMID:21957020; TAS PMID:24243805
- CSTF1 (cleavage stimulation factor subunit 1): TAS PMID:21957020; TAS PMID:24243805
- CSTF2 (cleavage stimulation factor subunit 2): TAS PMID:21957020; TAS PMID:24243805
- CSTF2T (cleavage stimulation factor subunit 2 tau variant): TAS PMID:21957020; TAS PMID:24243805
- CSTF3 (cleavage stimulation factor subunit 3): TAS PMID:21957020; TAS PMID:24243805
- DXO (decapping exoribonuclease): TAS PMID:21957020
- FIP1L1 (factor interacting with PAPOLA and CPSF1): TAS PMID:21957020; TAS PMID:24243805
- NUDT21 (nudix hydrolase 21): TAS PMID:21957020; TAS PMID:24243805
- PCF11 (PCF11 cleavage and polyadenylation factor subunit): TAS PMID:21957020; TAS PMID:24243805
- SYMPK (symplekin scaffold protein): TAS PMID:21957020; TAS PMID:24243805
- WDR33 (WD repeat domain 33): TAS PMID:21957020; TAS PMID:24243805
- XRN2 (5'-3' exoribonuclease 2): TAS PMID:21957020
